abnormal sciatic nerve morphology
Mus musculus (genes given as human orthologs), Harmonizome dataset MPO Gene-Phenotype Associations

any structural anomaly of the nerve which originates in the lumbar and sacral spinal cord (L4 to S3) and supplies motor and sensory innervation to the lower extremity (Mammalian Phenotype Ontology, MP_0002651)

Link: http://www.informatics.jax.org/searches/Phat.cgi?id=MP:0002651
Set type: phenotype
Association: gene-phenotype associations from phenotyping studies of knockout mice
Measurement: association by various assays depending on phenotype

Genes (31):
- MTMR2 (myotubularin related protein 2)
- RRM2B (ribonucleotide reductase regulatory TP53 inducible subunit M2B)
- FIG4 (FIG4 phosphoinositide 5-phosphatase)
- VPS54 (VPS54 subunit of GARP complex)
- NFASC (neurofascin)
- CLP1 (cleavage factor polyribonucleotide kinase subunit 1)
- GARS1 (glycyl-tRNA synthetase 1)
- NGFR (nerve growth factor receptor)
- VEGFA (vascular endothelial growth factor A)
- SPTBN4 (spectrin beta, non-erythrocytic 4)
- ADGRG6 (adhesion G protein-coupled receptor G6)
- GALC (galactosylceramidase)
- GABBR1 (gamma-aminobutyric acid type B receptor subunit 1)
- FOLH1 (folate hydrolase 1)
- POU3F1 (POU class 3 homeobox 1)
- NRDC (nardilysin convertase)
- PLA2G6 (phospholipase A2 group VI)
- APOE (apolipoprotein E)
- AIRE (autoimmune regulator)
- LARGE1 (LARGE xylosyl- and glucuronyltransferase 1)
- LMNA (lamin A/C)
- RND3 (Rho family GTPase 3)
- LPAR1 (lysophosphatidic acid receptor 1)
- DST (dystonin)
- SLC12A6 (solute carrier family 12 member 6)
- EBF2 (EBF transcription factor 2)
- LPIN1 (lipin 1)
- LAMA4 (laminin subunit alpha 4)
- EGR2 (early growth response 2)
- SERPINE2 (serpin family E member 2)
- LGI4 (leucine rich repeat LGI family member 4)
